DLG3
Homo sapiens, miEAA, NPInter mature

microRNAs (29):
- hsa-miR-548x-3p
- hsa-miR-513b-5p
- hsa-miR-378h
- hsa-miR-3133
- hsa-miR-101-3p
- hsa-miR-615-3p
- hsa-miR-378f
- hsa-miR-191-3p
- hsa-miR-186-3p
- hsa-miR-580-3p
- hsa-miR-1321
- hsa-miR-765
- hsa-miR-3153
- hsa-miR-3182
- hsa-miR-4273
- hsa-miR-629-3p
- hsa-miR-1272
- hsa-miR-3123
- hsa-miR-4770
- hsa-miR-3126-3p
- hsa-miR-92a-1-5p
- hsa-miR-6088
- hsa-miR-365a-3p
- hsa-miR-218-1-3p
- hsa-miR-378c
- hsa-miR-495-3p
- hsa-miR-143-3p
- hsa-miR-382-5p
- hsa-miR-373-3p
